# presynaptic membrane

Organism: Xenopus laevis
Source: Gene Ontology annotations
Aspect: cellular component
Evidence codes: IEA electronic annotation; ISS sequence or structural similarity

A specialized area of membrane of the axon terminal that faces the plasma membrane of the neuron or muscle fiber with which the axon terminal establishes a synaptic junction; many synaptic junctions exhibit structural presynaptic characteristics, such as conical, electron-dense internal protrusions, that distinguish it from the remainder of the axon plasma membrane.

Genes annotated directly (1):
- pi4k2a.L (phosphatidylinositol 4-kinase type 2 alpha L homeolog): located in, ISS; IEA

Genes annotated directly: located in, IEA (26):
- adam11.L (ADAM metallopeptidase domain 11 L homeolog)
- pcdh8.2.S (protocadherin 8, gene 2 S homeolog)
- adcy8.S (adenylate cyclase 8 (brain) S homeolog)
- fmr1.S (fragile X messenger ribonucleoprotein 1 S homeolog)
- kctd8.S (potassium channel tetramerization domain containing 8 S homeolog)
- kcnc2.S (potassium channel, voltage gated Shaw related subfamily C, member 2 S homeolog)
- kcnc1.S (potassium channel, voltage gated Shaw related subfamily C, member 1 S homeolog)
- dennd1a.S (DENN domain containing 1A S homeolog)
- lrfn3.S (leucine rich repeat and fibronectin type III domain containing 3 S homeolog)
- grik4.S (glutamate receptor, ionotropic, kainate 4 S homeolog)
- pcdh8.2.L (protocadherin 8, gene 2 L homeolog)
- tenm2.L (teneurin transmembrane protein 2 L homeolog)
- pcdh8.L (protocadherin 8 L homeolog)
- nrxn2.S (neurexin 2 S homeolog)
- syt7.L (synaptotagmin 7 L homeolog)
- pcdh8l.S (protocadherin-8-like S homeolog)
- grik5.S (glutamate receptor, ionotropic, kainate 5 S homeolog)
- kctd12.S (potassium channel tetramerization domain containing 12 S homeolog)
- slc5a7.L (solute carrier family 5 (sodium/choline cotransporter), member 7 L homeolog)
- fmr1.L (fragile X messenger ribonucleoprotein 1 L homeolog)
- pcdh8.S (protocadherin 8 S homeolog)
- adcy8.L (adenylate cyclase 8 (brain) L homeolog)
- nrxn2.L (neurexin 2 L homeolog)
- kctd12.L (potassium channel tetramerization domain containing 12 L homeolog)
- kctd16.L (potassium channel tetramerization domain containing 16 L homeolog)
- lrfn3.L (leucine rich repeat and fibronectin type III domain containing 3 L homeolog)

Identifier: GO:0042734
Synonyms: pre-synaptic membrane; presynaptic plasma membrane
Parent terms: is a synaptic membrane; part of presynapse
